GOBP_REGULATION_OF_MUSCLE_CELL_DIFFERENTIATION
Homo sapiens, MSigDB 2026.2.Hs, GO biological process

regulation of muscle cell differentiation

Exact source: GO:0051147

Members (147):
MIR34A, CEACAM5, CCN3, NKX2-5, PPARA, BMP4, PIEZO1, MECP2, SHOX2, SRF, CDK9, MAPK11, MIR22, NOTCH1, MIR208A, MIR26A1, TGFB1, MDM2, FBXO22, CCNT2, FZD7, WNT3A, NOTCH4, PRDM16, MIR199B,
PDGFB, ACTN3, EFEMP2, MMP14, GSK3A, NID1, MIR15B, PTBP1, SMYD1, TOMM70, SMAD4, IGF1, FRS2, BDNF, SHH, FGFR2, GPER1, MAML1, IGF2, SIK1, NFATC2, HEY2, CTH, MIR590, MIR140,
EFNB2, KIT, MIR499A, NFATC3, AKIRIN2, LAMA1, EREG, DNMT1, RCAN1, CTDP1, PROX1, HEY1, MIR221, ENG, NACA, CAMK1, MIR125B1, ATP11A, SOD2, MIR1-1, MAPK14, BMP2, MYOG, BHLHA15, MIR206,
RPL3L, MIR133B, PRKD1, MIR199A1, MYF5, FGF9, KAT2A, MIR19B1, RBM24, HDAC9, MYOD1, MEGF10, MIR100, NRG1, YY1, LMOD3, OLFM2, MYLK3, DKK1, NFATC1, LAMB1, XBP1, G6PD, NOTCH2, BHLHE41,
MYOCD, PIAS1, MIR200B, AKAP6, RBM4, SMARCD3, DLL1, TMEM119, CAV3, CYP26B1, RGS2, RBPMS2, MESP1, OR10J5, DMPK, ARRB2, EDN1, FOXP1, FOXO4, MYF6, TCF23, MIR18A, SOX6, ZBED6, MIR21,
PAK1, BMP10, ID2, PDCD4, TBX1, MIR19A, HDAC5, MIR145, GSK3B, MIR133A1, MIR424, SIRT1, LAMB2, MIR204, SUPT6H, MEF2C, MIR222, HDAC4, LAMA2, RGS4, LAMC1, MAPK12
